# dynein-driven meiotic oscillatory nuclear movement

Organism: Sus scrofa
Source: Gene Ontology annotations
Aspect: biological process
Evidence codes: IDA direct assay

Oscillatory movement of the nucleus involved in meiosis I. This oscillatory movement is led by an astral microtubule array emanating from the spindle pole body, and driven by the microtubule motor cytoplasmic dynein.

Genes annotated directly (11):
- CAPZB (capping actin protein of muscle Z-line subunit beta): involved in, IDA PMID:36071160
- DCTN1 (dynactin subunit 1): involved in, IDA PMID:36071160
- DCTN4 (dynactin subunit 4): involved in, IDA PMID:36071160
- ACTB (actin beta): involved in, IDA PMID:36071160
- DCTN3 (dynactin subunit 3): involved in, IDA PMID:36071160
- DCTN5 (dynactin subunit 5): involved in, IDA PMID:36071160
- ACTR10 (actin related protein 10): involved in, IDA PMID:36071160
- DCTN2 (dynactin subunit 2): involved in, IDA PMID:36071160
- CAPZA1 (capping actin protein of muscle Z-line subunit alpha 1): involved in, IDA PMID:36071160
- ACTR1A (actin related protein 1A): involved in, IDA PMID:36071160
- DCTN6 (dynactin subunit 6): involved in, IDA PMID:36071160

Complexes and other annotated entities (1):
- Dynactin complex: involved in, IDA PMID:36071160

Identifier: GO:0030989
Synonyms: HNM; horsetail movement; horsetail nuclear movement
Parent terms: is a nuclear migration along microtubule; is a meiotic cell cycle process; part of meiosis I
